# DUBm complex (GO:0071819)

Organism: Homo sapiens
Source: miEAA, GO Annotations indirect mature

microRNAs (86):
hsa-miR-486-3p hsa-miR-6835-3p hsa-let-7g-5p hsa-miR-6783-3p hsa-miR-3150b-3p hsa-miR-1915-3p hsa-miR-1343-3p hsa-miR-6764-5p hsa-miR-6794-5p hsa-let-7c-5p hsa-miR-1321 hsa-miR-1827 hsa-miR-2355-5p hsa-miR-570-3p hsa-miR-6721-5p hsa-miR-939-3p hsa-miR-361-3p hsa-miR-6722-3p hsa-miR-4287 hsa-miR-6792-3p hsa-miR-6754-5p hsa-miR-193b-3p hsa-let-7i-5p hsa-miR-3614-3p hsa-miR-16-5p
hsa-miR-5685 hsa-miR-484 hsa-miR-7155-3p hsa-miR-6852-5p hsa-miR-6808-5p hsa-let-7f-5p hsa-miR-6742-3p hsa-miR-766-3p hsa-miR-615-3p hsa-miR-3671 hsa-miR-5698 hsa-miR-607 hsa-miR-6716-5p hsa-miR-211-3p hsa-miR-514b-3p hsa-miR-412-3p hsa-miR-6798-5p hsa-miR-6754-3p hsa-miR-940 hsa-miR-4723-5p hsa-miR-1909-3p hsa-miR-4763-3p hsa-miR-4270 hsa-miR-1207-5p hsa-miR-4500
hsa-miR-202-3p hsa-miR-125a-5p hsa-miR-6893-5p hsa-miR-765 hsa-let-7e-5p hsa-miR-7106-5p hsa-let-7b-5p hsa-let-7a-5p hsa-miR-5581-5p hsa-miR-4297 hsa-miR-4422 hsa-miR-4458 hsa-miR-5088-3p hsa-miR-6791-5p hsa-miR-6749-3p hsa-miR-4441 hsa-miR-4784 hsa-miR-6870-5p hsa-let-7d-5p hsa-miR-4685-3p hsa-miR-4691-5p hsa-miR-3136-3p hsa-miR-514a-3p hsa-miR-6756-3p hsa-miR-4756-5p
hsa-miR-4292 hsa-miR-7111-5p hsa-miR-222-3p hsa-miR-6779-3p hsa-miR-4739 hsa-miR-3667-3p hsa-miR-3157-5p hsa-miR-4716-3p hsa-miR-98-5p hsa-miR-6825-5p hsa-miR-4690-3p
